Type1 & type2 alveolar cells, Lung
Homo sapiens, singleCellBase

Papers: scRNA-seq assessment of the Human lung, spleen, and esophagus tissue stability after cold preservation
Tissue: Lung

Markers, PMID 31892341 (4):
- AGER (advanced glycosylation end-product specific receptor)
- EPCAM (epithelial cell adhesion molecule)
- SFTPC (surfactant protein C)
- SLPI (secretory leukocyte peptidase inhibitor)
